microRNA set: GO0000103 sulfate assimilation
Species: Mus musculus
Database: miEAA, miRWalk GO mature

microRNAs (2):
- mmu-miR-301b-3p
- mmu-miR-19b-3p
